PCDHGA1 (Homo sapiens): relations recorded in curated interaction databases

PCDHGA1 interacts with PRKN (BioGRID) [PMID 35256949].